neurotrophin TRKB receptor binding
Gallus gallus, Gene Ontology annotations

Binding to a neurotrophin TRKB receptor.

Identifier: GO:0005169
Parent terms: is a neurotrophin TRK receptor binding
Aspect: molecular function
Evidence codes: IEA electronic annotation

Genes annotated directly (1):
- EFNA5 (ephrin A5): enables, IEA
